pm3(WBbt:0003740)
Caenorhabditis elegans, WormEnrichr library Anatomic Associations WormBase 2018

Set type: genes associated with an anatomical structure

Genes (40):
ace-3 ace-4 aff-1 anmt-2 cbs-1 ceh-22 chs-2 daf-12 dyn-1 eat-20 eat-5 egl-19 F01F1.2 F54C9.7 gly-11 hmgr-1 ilys-1 ilys-2 inx-10 inx-11 inx-2 inx-3 inx-6 inx-7 inx-8
inx-9 lam-3 let-60 lev-11 myo-2 myrf-1 nas-15 nas-3 pnc-1 pud-3 rga-3 sap-49 sulp-3 sup-37 tbx-2
